Organism: Homo sapiens
Source: Enrichr library Rummagene transcription factors
Set type: gene sets mined from supplementary tables of open-access papers
Resource: https://rummagene.com/

Genes (517):
CD2AP, HDGF, BATF3, KCNK12, PCDHB11, GAL, MRPL2, MMP25, EIF1AX, SMARCAD1, GABRB3, PCDHB12, MRPS17, POLR1H, ESCO1, H2AC8, MTF2, POLR3G, CEBPZ, UTF1, PIM2, COX7A1, EXOSC9, USP44, UTP11,
H4C15, DLAT, TFB2M, MRPS18C, PPP1R1A, PNO1, INSIG1, PRIM2, SNRPC, RPL36A, TMEM108, POP1, COL26A1, RMND5B, DPY30, GCNT2, PAK1, RPS24, TENT5C, RHBDF2, BCL11B, SAT1, NDUFS5, DDX27, ACOT11,
DLG3, OVOL2, SLC30A3, AMY1A, PRRG2, POLR2F, RYR3, ZNF593, AHCTF1, SFPQ, PTGES3, AMY2B, BARX1, SEPHS1, EZR, AP1M2, DNAJB6, TUBB2B, ZCCHC7, CCDC24, NME1, PAK1IP1, ITM2A, PCED1B, H4C3,
SHROOM3, FOXA3, NAA15, FES, GMNN, H4C4, HES6, CCND1, FGF13, TRMT10C, CDK14, CRYBA4, HLTF, CHST4, ZFP42, KCNMB4, HSD17B4, NPW, RPS26P11, CLEC2D, CTDSPL, PTH1R, ATAD2, ZNRD2, CLDN7,
H2AC4, PYCARD, DUSP5, CKMT1A, MAPK13, H4C6, NHERF1, PTMA, ITLN1, CD320, PCSK9, PSMB2, SLC16A10, PDHX, PRKCQ, ELOA, MYCBP, RAB34, GCAT, TLCD1, H4C8, EIF1AY, MICB, MRPL50, EPCAM,
H4C16, AHSA1, PDE5A, MMP9, GABRA5, AMY1B, CBX5, GJA1, TRIP13, SNRPB2, PSMA2, ALDOC, SOX4, HHLA1, KNG1, FGF2, GRB7, NOLC1, AMY1C, LPAR6, TGFBI, H4C13, SDHB, PTBP2, NMRK2,
ARHGEF10, ZIK1, MBP, SLC2A14, PHACTR1, FBLN2, NPTX2, TMEM54, H4C9, SPIN4, H4C11, SF3B4, DUS2, ZNF605, ADGRE2, NOC3L, ADAM19, NUP50, OC90, FOXN3, IER3, CDH26, MICA, SLC2A6, SPINK2,
NLRP7, DCAF13, TOMM40L, TRIM6, ERBB3, UBR5, NANOGP1, PIM1, BNC2, H2BC11, LAD1, GPBP1L1, FGD4, OTUD6B, H1-2, METAP1, HBQ1, MIX23, CCDC28B, DLG4, H4C14, SPRY2, RAC2, PLSCR1, DHX29,
CD1D, FGF11, SMPDL3B, TRPM4, GRPEL1, F11R, H2BC13, UTP3, CLCNKB, MRPL32, FAM162A, SYT13, EYA3, SLC7A10, GTF2E1, EBPL, TUBB4B, ADGRE5, NTS, LHX6, DPPA2, CAMKV, H4C12, MKRN1, HSP90AB1,
CEMIP2, IGSF21, TCL1B, MRPS28, FUS, TBCA, VRK1, NANOGP8, LYAR, BUD23, C1QL4, ALDH3A2, RPS26, L1TD1, CDK9, PRPS2, ETS1, TEX15, TOMM6, NAT10, CACNA1I, PRR13, FBXO36, SAV1, JADE1,
ZNF770, PANK3, CLCNKA, TUBB2A, PRKAR1B, RIMKLB, EPHX3, RASL10A, SLCO4C1, NSDHL, ANAPC10, U2AF1L4, RAB17, TMEM14A, BCL2L1, LRP8, CD9, JARID2, RBP7, SLC8A2, GEMIN6, COMMD7, ZNF880, ITLN2, H2AC18,
KAT7, MRPS23, LAPTM4B, NUDT5, LEMD1, MRS2, NANOG, ABHD12B, ZNF35, ITPK1, NLRP2, PRSS8, EPHB4, SYNCRIP, PELI1, GRB14, SPINT1, H4C5, OAT, LGALSL, UTP15, NOCT, JAZF1, UGP2, TOMM5,
HLA-DMA, ERCC6L, RCC1, SLC39A10, KRTCAP3, TXNDC12, FLRT2, PRRX2, RAB25, LSM3, PROCR, EBNA1BP2, HEYL, DPPA4, DNMT3L, CTCFL, H4C2, F3, SLC4A7, CTSF, GLB1L3, TIMP4, CDH1, SMAGP, GDF3,
COCH, DDX47, CYP2F1, UBL5, CD44, FARSA, STK26, IGFBP7, ORC2, RPS7, LRP4, CLDN6, MTERF3, SLC16A3, YTHDF2, KRT19, SPRY4, B9D1, POLR1F, HMGCS1, PBK, VAMP8, THBS2, CYP2S1, LSM6,
UBE2O, PTDSS1, TASP1, H2AC20, ZDHHC19, POLR2L, TTK, FCHO1, TRIB2, ARHGDIB, SLC25A10, GTPBP4, ECEL1, SLC38A5, GSTO1, NUDT15, PBX2, MASTL, CDC42EP5, PIK3R4, TRIML2, DPPA3, PODXL, H4C1, HESX1,
RRAS2, GLIPR1L1, CYP2F2P, DLL3, NFE2L3, CD74, SLC25A19, FUT4, CD19, MARVELD2, HHEX, HMGCR, ASCL2, WDR55, CKMT1B, SLC6A6, ANKRD35, DMKN, PRPF19, TIPIN, TET1, P2RX2, TGIF2, ELL3, MRPL42,
CCDC34, FGF19, MRPL33, H2AZ1, CKS1B, ABCE1, RINL, NMB, DIAPH2, CETN3, PHF5A, BOLA1, UPK1A, NCCRP1, TMEM145, WRAP53, MFAP3L, SEMA6A, FOS, ALDH1A3, GUCY2C, RAP1GAP2, ZSCAN10, CDH3, CMTM6,
PCNX2, TMEM33, ACTN3, FTSJ1, CDCA3, CRLF1, RSRC1, ZFPM2, LRFN5, HELLS, TERF1, EPHA1, RASL11B, RPL29, SS18L2, ELF1, IQGAP1, HSPA8, MKRN4P, MSH2, MYOZ3, JADE2, F2RL1, HAUS1, CCL26,
DCTPP1, YARS2, MRPL17, FERMT1, RBPMS2, COA4, SCNN1A, YBX2, MSH6, SORBS2, LMCD1, SPRY1, LCK, APIP, AMY2A, DPPA5, BRIX1, SNRPF, AXL, CYB5A, TLE6, SERPINH1, LRAT, KCNS1, CCDC86,
ZNF143, PHKA1, KCNK1, FLVCR1, CLDN10, CCT4, ETV5, WNT3A, ARRB1, SDHAF3, EIF5B, MAN1C1, SH3GL3, GAS7, SMNDC1, PMAIP1, FHL1, H2AC19, HAS3, MDGA2, SLC2A3, CRYM, SPINT2, EMG1, STOM,
SDHD, PDZD4, HSP90AB3P, NLRP4, DNMT3B, COA3, LDHA, WDR12, TJP3, TMEM141, SUCLG2, FAM162B, DOK4, NSG1, CHST9, SKP1, ZNF341

Set: PMC3636213-pgen.1003459.s012.xlsx-Sheet1-KD 2 AR
Study: PMC3636213
